adult doublesex pLN (male) neuron
Drosophila melanogaster, Alliance of Genome Resources curated wild-type expression

Doublesex-expressing neuron of the adult male found in the posterior lateral protocerebrum, ventral to the pC2 cluster. There is one of these neurons per hemisphere (Robinett et al., 2010; Kimura et al., 2015).

Identifier: FBbt:00047370
Synonyms: doublesex-expressing posterior Lateral Neuron; dsx-expressing posterior Lateral Neuron; dsx-pLN
Parent terms: is a male-specific neuron; is a adult brain doublesex neuron

Genes expressed here (1):
- dsx (doublesex): (adult stage, in situ reporter) PMID:20454565; (adult stage, in situ reporter) PMID:24991959
